# ZNF596 (zinc finger protein 596)

Organism: Homo sapiens
Source: ChEA3 tissue library, cervix
Content: genes co-expressed with the factor in samples of this tissue

Co-expressed genes (300):
RP11-368J21.3, MAGI2, SRA1, RP11-407P15.1, AC010642.2, PDXDC2P, HSD17B13, LRRC74BNL, CENPBD1P, CHMP4A, SHISAL2A, ZNF385C, STPG4, CHST6, SEMA4G, FRRS1L, TAC4, VMA12, AC245100.1, ACYP2, TZMP1, ADIPOQ, ADAMTS7P4, DNAAF4, ZNF536,
KRT18P34, CATSPERZ, RPL23AP53, MISFA, TF, GTF2IP7, RP1, TMED6, RP11-141C7.5, TIE1, SMIM2, ASRGL1, FUT4, ZNF701, RP11-645C24.4, AAMDC, RP11-96L14.7, RP11-15H20.8, MEF2C, SPECC1L-ADORA2A, AC241585.1, RP11-108M9.5, AC093642.5, RP5-1063M23.3, PPP2R2D,
EXO5, HMCN2, LAT, ADH1B, RHEX, RP1-283E3.4, WASHC2EP, ZNF19, PHF24, RP11-6L6.2, TMEM258, RRN3P2, OR7E47P, XX-FW81066F1.2, MUC12, TSGA13, WASHC2FP, TPRG1, SMIM31, RP11-111F5.5, MBL1P, LINC00674, SASH3, RP11-106M3.2, CWC15,
FHAD1, ERVK3-1, SRARP, C7, NCKAP1L, LASP1NB, MDP1, RP11-381O7.3, EAF1, CH17-270A2.2, HTR2A, SAA2, GS1-124K5.8, PIGBOS1, RP11-195F19.5, RPL23AP87, SPAAR, TMEM191C, ADRB3, BAALC, MPEG1, DNAJB13, ANG, CGNL1, XKR5,
ZC3H10, MBLAC1, CH17-472G23.2, METTL21EP, ACKR5, INCA1, CCDC162P, NINJ2, MRPS31P5, PTPRVP, IQCC, FPGT-TNNI3K, TRPV2, KCNN3, RP11-467J12.4, SMIM35, TREH, CCNQ, ZNF773, RP1-37E16.12, TRGV3, SNUPN, GS1-114I9.3, RP11-6B6.3, SCNN1G,
TAL1, CYP17A1, GDF7, PAIP2, TPTE2P2, RP11-104G3.2, FRMPD2, RP11-27I1.4, ZFP92, RP11-697N18.3, BEAN1, RPS9P1, NOL12, U47924.6, RP11-179A10.3, HCG27, HLA-L, VN1R34P, NUP210P3, AC108938.5, OR10G2, FRG1HP, RP11-100G15.12, CAPN3, RP11-23J18.1,
ENDOU, RNASE4, RP13-644M16.4, CAMK2A, VPS11, ARHGEF15, RP11-143N13.4, RP11-74M13.6, UGT2B17, TRBV11-3, FMO2, FAM25G, ZNF208, RP11-368M16.7, GJA9, AC004381.8, PABPC1P4, AC007237.2, RP11-84A14.6, DIS3L2, CRHBP, CIDEC, ST3GAL1P1, PIK3R6, RP11-506B6.7,
SUGT1, RP11-756A22.7, ABCB1, SRD5A2, AMY1B, RP11-132M7.2, SMIM26, UBXN8, LRCOL1, POLR1H, NPIPA8, OR51C1, RP11-15B24.5, GRM5, SRP54-AS1, CROCC2, FAM153B, CCND2P1, IMPA1P1, RP11-434D12.1, LCE3A, CFTR, FXYD6, NRN1L, VN1R40P,
ACMSD, ACSM5, GHRL, RPS21P4, RP11-848P1.9, C3orf86P, CCM2L, OR5AH1P, SPINK7, C11orf97, FAM166AP4, CCDC146, RP11-322N21.2, TPTE2P6, ARSLP1, FXYD2, KCNC2, LILRP2, NKX6-2, IRAK3, DPPA2P4, TFF3, SLC5A1, CHST4, OR7E140P,
RP11-274B21.13, LAMP5, RP11-755J8.1, RP11-294C11.3, GABARAP, RP11-1223D19.1, CYP4A27P, SFTA2, RBBP4P2, RP11-294C11.1, PAH, RP5-937E21.8, FDPSP7, WFIKKN2, RP11-294C11.9, RP11-848G14.2, CH17-212P11.5, RP11-403P17.5, CAVIN2, RP11-505K9.4, ERICH6, AC087499.9, ENPP7P1, RP11-574E24.3, RP11-351O2.2,
RP11-77K12.5, AC171558.1, PGAM2, ZNF154, CEACAM20, RP11-1036E20.7, BMS1P7, RP11-478C6.2, VIPR2, HLA-W, RP11-481L19.2, OR1R1, OR7E101P, RP11-454P7.3, MS4A15, RP11-81A22.5, RP11-481L19.3, RP11-231I13.2, CLDN34, PTP4A1P6, ANKRD20A5P, H3P4, RNF186, ACSM1, INHCAP,
AKAP17BP, UBE2Q2P11, DEFB109D, ACSM5P1, DPYS, RP11-73B2.6, RP4-809F18.1, RNY4P13, CTD-2285G11.1, AC055876.1, REG3A, GPAA1P1, PRSS2, APBA1, UGT2A3, RP11-89K11.1, GPR79P, AC130709.1, DEFB109B, FXYD6-FXYD2, RP11-382B18.5, RP11-433C9.3, FAM25A, LINC02572, RSU1P3
